# MAP3K21 (mitogen-activated protein kinase kinase kinase 21)

Organism: Homo sapiens
Source: KEA3, mentha library
Content: binding partners from mentha

Interacting proteins (56):
- PLEKHA7 (pleckstrin homology domain containing A7)
- GIGYF2 (GRB10 interacting GYF protein 2)
- PPM1H (protein phosphatase, Mg2+/Mn2+ dependent 1H)
- SRSF12 (serine and arginine rich splicing factor 12)
- CAMSAP2 (calmodulin regulated spectrin associated protein family member 2)
- CDC25C (cell division cycle 25C)
- TACC3 (transforming acidic coiled-coil containing protein 3)
- CDC25B (cell division cycle 25B)
- KIF1C (kinesin family member 1C)
- NADK (NAD kinase)
- KIF13B (kinesin family member 13B)
- FAM110B (family with sequence similarity 110 member B)
- USP21 (ubiquitin specific peptidase 21)
- SH3PXD2A (SH3 and PX domains 2A)
- MAGI1 (membrane associated guanylate kinase, WW and PDZ domain containing 1)
- ANKRD34A (ankyrin repeat domain 34A)
- PHLDB2 (pleckstrin homology like domain family B member 2)
- LRFN1 (leucine rich repeat and fibronectin type III domain containing 1)
- NF1 (neurofibromin 1)
- AGAP1 (ArfGAP with GTPase domain, ankyrin repeat and PH domain 1)
- MAST3 (microtubule associated serine/threonine kinase 3)
- CGN (cingulin)
- SIPA1L1 (signal induced proliferation associated 1 like 1)
- SRGAP2 (SLIT-ROBO Rho GTPase activating protein 2)
- SLX1B (structure-specific endonuclease subunit SLX1B)
- TESK2 (testis associated actin remodelling kinase 2)
- YWHAB (tyrosine 3-monooxygenase/tryptophan 5-monooxygenase activation protein beta)
- HIF1AN (hypoxia inducible factor 1 subunit alpha inhibitor)
- CLK1 (CDC like kinase 1)
- DENND1A (DENN domain containing 1A)
- DCLK1 (doublecortin like kinase 1)
- RASAL2 (RAS protein activator like 2)
- INPP5E (inositol polyphosphate-5-phosphatase E)
- CBY1 (chibby 1, beta catenin antagonist)
- MAP3K10 (mitogen-activated protein kinase kinase kinase 10)
- LIMA1 (LIM domain and actin binding 1)
- ZBTB21 (zinc finger and BTB domain containing 21)
- HDAC4 (histone deacetylase 4)
- ZNF638 (zinc finger protein 638)
- EXOSC9 (exosome component 9)
- GIGYF1 (GRB10 interacting GYF protein 1)
- FAM110A (family with sequence similarity 110 member A)
- EIF4E2 (eukaryotic translation initiation factor 4E family member 2)
- MAPKAP1 (MAPK associated protein 1)
- RALGPS2 (Ral GEF with PH domain and SH3 binding motif 2)
- KSR1 (kinase suppressor of ras 1)
- SYDE1 (synapse defective Rho GTPase activating protein 1)
- KCTD3 (potassium channel tetramerization domain containing 3)
- CDK16 (cyclin dependent kinase 16)
- RTKN (rhotekin)
- IKBKB (inhibitor of nuclear factor kappa B kinase subunit beta)
- HAVCR2 (hepatitis A virus cellular receptor 2)
- FAM53C (family with sequence similarity 53 member C)
- CHUK (component of inhibitor of nuclear factor kappa B kinase complex)
- DENND4C (DENN domain containing 4C)
- TIAM1 (TIAM Rac1 associated GEF 1)
